Golgi-associated vesicle membrane (GO:0030660)
Mus musculus, miEAA, GO Annotations indirect mature

microRNAs (16):
- mmu-miR-149-5p
- mmu-miR-181a-5p
- mmu-miR-1896
- mmu-miR-190a-5p
- mmu-miR-1950
- mmu-miR-26a-5p
- mmu-miR-298-5p
- mmu-miR-301b-3p
- mmu-miR-3064-5p
- mmu-miR-3085-3p
- mmu-miR-3087-3p
- mmu-miR-3470b
- mmu-miR-34b-5p
- mmu-miR-5101
- mmu-miR-669b-5p
- mmu-miR-709
